fungal-type cell wall beta-glucan metabolic process
Schizosaccharomyces pombe, Gene Ontology annotations

The chemical reactions and pathways involving beta-glucans, compounds composed of glucose residues linked by beta-D-glucosidic bonds, found in the walls of fungal cells.

Identifier: GO:0070879
Synonyms: fungal-type cell wall beta-glucan metabolism
Parent terms: is a cell wall beta-glucan metabolic process; is a fungal-type cell wall polysaccharide metabolic process; part of fungal-type cell wall biogenesis
Child terms with annotated genes: ascospore wall beta-glucan metabolic process (2); fungal-type cell wall beta-glucan biosynthetic process (13); fungal-type cell wall (1->3)-beta-D-glucan metabolic process (11)
Aspect: biological process
Evidence codes: IBA biological aspect of ancestor; IC inferred by curator; IDA direct assay; IMP mutant phenotype

Genes annotated directly (3):
- bgl2 (glucan beta-glucosidase Bgl2): involved in, IC
- exg1 (cell wall glucan 1,6-beta-glucosidase Exg1): involved in, IDA PMID:20852022; IBA
- exg3 (cell wall glucan 1,3-beta-glucosidase Exg3): involved in, IMP PMID:20852022; IBA

Further genes annotated to more specific terms (13):
- bgs1 (primary septum and spore wall linear 1,3-beta-glucan synthase catalytic subunit Bgs1)
- bgs2 (spore wall 1,3-beta-glucan synthase catalytic subunit Bgs2)
- bgs3 (cell wall 1,3-beta-glucan synthase catalytic subunit Bgs3)
- bgs4 (cell wall and secondary septum 1,6 branched 1,3-beta-glucan synthase catalytic subunit Bgs4)
- chr4 (SEL1/TPR repeat protein1, 3-beta-glucan synthase regulatory factor Chf3/Chr4)
- gas1 (1,3-beta-glucanosyltransferase Gas1)
- gas2 (1,3-beta-glucanosyltransferase Gas2)
- gas4 (1,3-beta-glucanosyltransferase Gas4)
- gas5 (1,3-beta-glucanosyltransferase Gas5)
- mug9 (protein mug9)
- smi1 (beta-glucan synthase adaptor protein Smi1)
- SPOM_SPBC19C7.04C (uncharacterized protein)
- SPOM_SPBP23A10.11C (circularly permuted 1,3-beta-glucanase)
